# positive regulation of epithelial cell proliferation involved in wound healing

Organism: Canis lupus familiaris
Source: Gene Ontology annotations
Aspect: biological process
Evidence codes: IBA biological aspect of ancestor; IEA electronic annotation

Any process that activates or increases the rate or extent of epithelial cell proliferation, contributing to the restoration of integrity to a damaged tissue following an injury.

Genes annotated directly (2):
- CLDN1 (claudin 1): involved in, IEA
- ODAM (odontogenic, ameloblast associated): involved in, IBA; IEA

Identifier: GO:0060054
Parent terms: is a positive regulation of epithelial cell proliferation; part of wound healing
